Organism: Homo sapiens
Source: Enrichr library Rummagene kinases
Set type: gene sets mined from supplementary tables of open-access papers
Resource: https://rummagene.com/

Genes (43):
KLHL29, PPFIA2, ST7, RAI1, CCDC74A, SPATA17, NAV2, VWA8, CCNA1, VPS13D, CADPS, TFAP2A, IKBKG, ZNF275, TMEM131L, NRK, LPL, TMCC3, COL6A6, ZNF598, GAD1, CYLC2, CTBP2, FTSJ1, SCP2,
POU2F2, CCDC74B, CACNA1A, ARHGEF7, NCOR2, ARL15, CTIF, EML6, VEPH1, DOCK4, ELK3, DNAJC21, SLC44A4, DSCAM, PREPL, DENND2A, FMNL2, FAM91A1

Set: PMC7299312-pgen.1008601.s017.xlsx-Endo IV DM DE association-Unnamed 10 DMPK
Study: PMC7299312
